Plasmodium Acetyl-CoA carboxylase 1 (Malaria ACC1)
Therapeutic Target Database, literature-reported target

Gene: Malaria ACC1
Synonyms: Acetyl-CoA carboxylase; ACC1; ACC-alpha
Class: Carbon-carbon ligase
Function: Catalyzes the rate-limiting reaction in the biogenesis of long-chain fatty acids. This protein carries three functions: biotin carboxyl carrier protein, biotin carboxylase, and carboxyltransferase.

Drugs by highest clinical status
Investigative: Haloxyfop (binder); Clodinafop (binder); Quizalofop (binder); CP-640186 (inhibitor); A-80040 (inhibitor); AC-8632 (inhibitor)
